Organism: Homo sapiens
Source: Enrichr library BioPlex 2017
Set type: proteins that physically interact with the named protein or belong to its complex
Resource: http://bioplex.hms.harvard.edu/

Genes (35):
- CCNA1 (cyclin A1)
- CDC20 (cell division cycle 20)
- CDK1 (cyclin dependent kinase 1)
- CDK2 (cyclin dependent kinase 2)
- CDK3 (cyclin dependent kinase 3)
- CDK5 (cyclin dependent kinase 5)
- CDK7 (cyclin dependent kinase 7)
- CDKN1A (cyclin dependent kinase inhibitor 1A)
- CDKN1B (cyclin dependent kinase inhibitor 1B)
- CDKN1C (cyclin dependent kinase inhibitor 1C)
- CDT1 (chromatin licensing and DNA replication factor 1)
- CKS1B (CDC28 protein kinase regulatory subunit 1B)
- CKS2 (CDC28 protein kinase regulatory subunit 2)
- CREBBP (CREB binding lysine acetyltransferase)
- DNTTIP1 (deoxynucleotidyltransferase terminal interacting protein 1)
- EP300 (EP300 lysine acetyltransferase)
- FZR1 (fizzy and cell division cycle 20 related 1)
- GIP (gastric inhibitory polypeptide)
- GMNN (geminin DNA replication inhibitor)
- HELB (DNA helicase B)
- MIDEAS (mitotic deacetylase associated SANT domain protein)
- MTBP (MDM2 binding protein)
- ORC1 (origin recognition complex subunit 1)
- PCNA (proliferating cell nuclear antigen)
- PHF8 (PHD finger protein 8)
- PKMYT1 (protein kinase, membrane associated tyrosine/threonine 1)
- RBL1 (RB transcriptional corepressor like 1)
- RBL2 (RB transcriptional corepressor like 2)
- SAMHD1 (SAM and HD domain containing deoxynucleoside triphosphate triphosphohydrolase 1)
- SCAPER (S-phase cyclin A associated protein in the ER)
- SKP2 (S-phase kinase associated protein 2)
- SMTNL2 (smoothelin like 2)
- TBC1D4 (TBC1 domain family member 4)
- TICRR (TOPBP1 interacting checkpoint and replication regulator)
- TXNDC11 (thioredoxin domain containing 11)

Gene set: CCNA2
